microRNA set: Head and neck squamous cell carcinoma
Species: Rattus norvegicus
Database: miEAA, MNDR mature

microRNAs (1):
- rno-miR-101a-3p
